# phosphopantothenoylcysteine decarboxylase complex

Organism: Canis lupus familiaris
Source: Gene Ontology annotations
Aspect: cellular component
Evidence codes: IBA biological aspect of ancestor; IEA electronic annotation

A protein complex that catalyzes decarboxylation of 4'-phosphopantothenoylcysteine to yield 4'-phosphopantetheine; this is the third step in the biosynthesis of Coenzyme A. The complex is homotrimeric in many eukaryotes, but is a heterotrimer in Saccharomyces.

Genes annotated directly (1):
- PPCDC (phosphopantothenoylcysteine decarboxylase): part of, IBA; IEA

Identifier: GO:0071513
Parent terms: is a catalytic complex; part of cytoplasm
